Gene list: SUMO transferase activity (GO:0019789)
Species: Saccharomyces cerevisiae
Database: YeastEnrichr library GO Molecular Function 2018
Set type: genes annotated to a Gene Ontology molecular function

Genes (13):
- CST9 (SUMO ligase CST9)
- KRE29 (Smc5-Smc6 complex subunit KRE29)
- MMS21 (SUMO ligase MMS21)
- NFI1 (SUMO ligase NFI1)
- NSE1 (Smc5-Smc6 complex subunit NSE1)
- NSE3 (Smc5-Smc6 complex subunit NSE3)
- NSE4 (Smc5-Smc6 complex subunit NSE4)
- NSE5 (Smc5-Smc6 complex subunit NSE5)
- SIZ1 (SUMO ligase SIZ1)
- SMC5 (DNA repair ATPase SMC5)
- SMC6 (DNA repair protein SMC6)
- UBC9 (E2 SUMO-conjugating protein UBC9)
- WSS1 (metalloendopeptidase WSS1)
